# isocitrate metabolic process

Organism: Caenorhabditis elegans
Source: Gene Ontology annotations
Aspect: biological process
Evidence codes: IBA biological aspect of ancestor; IEA electronic annotation

The chemical reactions and pathways involving isocitrate, the anion of isocitric acid, 1-hydroxy-1,2,3-propanetricarboxylic acid. Isocitrate is an important intermediate in the TCA cycle and the glycoxylate cycle.

Genes annotated directly (2):
- idh-1 (Isocitrate dehydrogenase): involved in, IEA; IBA
- idh-2 (Isocitrate dehydrogenase): involved in, IEA; IBA

Genes annotated directly: involved in, IBA (4):
idhb-1, idha-1, idhg-1, idhg-2

Identifier: GO:0006102
Synonyms: isocitrate metabolism
Parent terms: is a tricarboxylic acid metabolic process; is a secondary alcohol metabolic process
